Phenotype: abnormal odor adaptation
Species: Mus musculus
Database: Mouse Genome Informatics, Mammalian Phenotype annotations of single-gene genotypes
Description: altered ability or failure of the olfactory receptor neurons to adapt to ambient conditions by time-dependent modification in the sensitivity to a given odorant stimulus, as seen in the decline of the sensory response during prolonged odor stimulation; a major mechanism for the rapid calcium-calmodulin-mediated desensitization of the CNG channel
Identifier: MP:0009562
Synonyms: abnormal odorant-dependent adaptation; abnormal odour adaptation; abnormal odourant-dependent adaptation; impaired odor adaptation; impaired odour adaptation
Parent terms: is a abnormal olfaction

Genes whose perturbation gives this phenotype (4):
- Cnga4 (cyclic nucleotide gated channel alpha 4): Cnga4<tm1Reed>/Cnga4<tm1Reed> PMID:11739959
- Pde1c (phosphodiesterase 1C): Pde1c<tm1.1Hazh>/Pde1c<tm1.1Hazh> PMID:19305400
- Shank3 (SH3 and multiple ankyrin repeat domains 3): Shank3<tm2.2Yhj>/Shank3<tm2.2Yhj> PMID:27161151
- Slc24a4 (solute carrier family 24 (sodium/potassium/calcium exchanger), member 4): Slc24a4<tm1.1Hazh>/Slc24a4<tm1.1Hazh> PMID:22057188
